Gene list: retinal dehydrogenase activity
Species: Homo sapiens
Database: Harmonizome dataset GO Molecular Function Annotations 2023
Description: Catalysis of the reaction: retinal + NAD+ + H2O = retinoate + NADH. Acts on both 11-trans and 13-cis forms of retinal. (Gene Ontology, GO_0001758)
Link: http://amigo.geneontology.org/amigo/term/GO:0001758
Set type: molecular function
Association: gene-molecular function associations from curated gene annotations
Measurement: association by literature curation

Genes (8):
ALDH1A2 AKR1B10 ALDH1A3 ALDH8A1 AKR1C3 AKR1C4 AKR1B1 ALDH1A1
